positive regulation of cytosolic calcium ion concentration (GO:0007204)
Drosophila melanogaster, FlyEnrichr library GO Biological Process 2018

Set type: genes annotated to a Gene Ontology biological process

Genes (13):
cac, Capa, CCKLR-17D1, CG7497, Dsk, FMRFaR, fwe, Gbp1, Itpr, Lk, Lkr, norpA, Oamb
